# POU4F1 (POU class 4 homeobox 1)

Organism: Homo sapiens
Source: ChEA3 tissue library, pancreas
Content: genes co-expressed with the factor in samples of this tissue

Co-expressed genes (300):
HOXD13, XAGE2, RP6-24A23.6, RP3-406C18.1, IRS4, CTC-295J13.3, SPANXA1, SPANXA2, SPINK13, NBPF6, FOLR1, PAGE1, OR52D1, ANKRD30BL, ALPI, CT45A10, PASD1, GAGE12H, OR51J1, OR13H1, KLRG2, ALPL, SLC25A24P1, OR51I2, CDC27P1,
PIEZO2, CT45A5, NKX2-4, CT45A3, HOXD11, OR51I1, SIGLEC20P, HMX1, OR51M1, SIAE, RP1-107N3.1, H3C2, OR51A10P, CTC-470E21.1, RP11-339F13.2, GU182351.6, RP11-108A14.2, ST13P11, CDH4, ZFHX3, STUM, OR11M1P, BNC1, DUX4L20, DUX4L22,
DUX4L23, DUX4L24, NANOGP9, RP11-430C1.2, RP3-406C18.2, HOXD10, WNT1, AC002127.2, TMPRSS11F, HEMGN, H2AC4, AC013444.1, AC104389.31, RP11-248E9.4, RPL7L1P2, PPEF1, RP11-471M2.4, AP005901.1, H2AC19, BEND4, SMC1A, HMGB3P9, MET, AC083875.2, HOXA9,
BNIP3L, WI2-88277B6.1, H2AC17, PRG3, OR13K1P, SOX1, KRT43P, RP11-451F14.1, EEF1DP8, NEUROD4, RP11-601H16.1, CHCHD4P5, PCDH19, RP11-753G20.2, H2AC21, H2AC20, FBN2, PAX3, CLCP1, RP11-201O14.2, GLP2R, HES5, RP1-142F18.2, H2AC16, OSBPL9P1,
FGF11, AUTS2, CELSR2, IGDCC3, HBA1, RP11-302K17.3, LLGL1, POU3F2, MRPL49P2, PZP, MGAT2P1, RP11-603B24.6, UNCX, OR2S2, RPRM, LL22NC03-88E1.18, TRBJ1-2, PAGE3, EIF4BP9, EPB41, NBPF5P, POU3F4, RP11-261B23.1, ZFHX4, ARID3A,
BARHL2, RP11-707M1.1, SSXP10, GPR50, HBA2, RPS3AP35, TGIF2LX, MVB12B, PRYP1, IGLV4-3, SP9, CENPUP1, CAMKV, BHLHE23, CTD-2396E7.7, KRT18P62, FAM181A, TBC1D3P3, LCN9, RP11-476J6.1, MYCL, CHML, TLCD4, TRAV3, TRAJ31,
OR5AW1P, MEX3B, RP11-213G2.1, OR4X2, WSB1, RP11-74M13.5, RP11-317M22.1, EQTN, GPR151, OR4C10P, SLC25A3P1, GPCPD1, OR4K4P, MKRN1, RP11-499P1.1, HES1, SOX3, AC003989.4, OR6Y1, RCOR2, PNMA3, BASP1, HNRNPA3P6, DPYSL5, ELAVL2,
OR3B1P, SNCA, OR51Q1, ARL2BPP7, OR10P1, OR5L2, OR8K3, RP4-800O15.3, GFRA3, H2BC17, MTND4LP26, RP11-173G21.1, IFNWP15, ARHGAP20, RP11-510M2.7, H2AC11, GPBAR1, PABPC4L, NEFL, SNX18P14, CTD-3187F8.15, ARID3B, RP11-321E2.9, FAM133A, KIF26A,
CTD-2509G16.1, HS3ST4, AC104308.2, OR11I1P, IGHV1-45, SALL1, CASKIN1, LRCH2, IGLV1-41, CRB2, VANGL2, PRSS57, ANP32B, AC021876.4, OR7E121P, KDM6B, TRBV21-1, SIT1, H2BC3, VTN, H2AC14, MSI1, RP11-272L13.2, DNAJC21, IGHV1OR16-3,
RP11-77P16.3, IGLV5-37, ZIC1, AKR1B1P8, RP11-355I22.8, SERPINF2, PROC, UPP1, CTD-2024I7.1, RP11-440D17.6, OR2B11, SPMIP9, PTX4, TFAP2B, PCDH8P1, EP400, SSU72L3, FAM171A2, RP1-154J13.2, CECR2, FAM25EP, FAM238A, MBNL3, AC138647.1, CTSL3P,
ARX, HORMAD1, USP9X, BTG2, DCAF12, EIF3CL, HECW1, RP11-1217F2.1, GOLIM4, C2CD4C, H2AC12, TMEM178A, H2BC18, MARCKS, NRXN3, KRTAP1-5, OR51B5, F9, H1-3, LRRC4B, NPM1P40, ZYG11A, SBK1, VWCE, RP3-408N23.4,
TNFRSF17, RP11-885L14.1, SFMBT2, AC007394.3, SDK2, CCDC136, RP11-395M19.1, RPS20P32, SPTAN1, RCN1P1, IGLC6, GPC2, PKNOX2, IGF2BP1, LAP3P2, CST4, TRPS1, DBX1, NDNF, RP11-351E7.2, FOXA1, FOXG1, SSX1, UBTFL6, HBB
